TRACHEA
Homo sapiens, Enrichr library TISSUES Experimental 2025

Set type: genes or proteins expressed in a tissue or cell type
Resource: https://tissues.jensenlab.org/Search

Genes (414):
A2M, ABCD3, ABCE1, ACD, ACSL1, ACTN1, ACTR3, ADA2, ADGRF1, ADGRG1, ADH1B, ADH5, ADIPOQ, AHNAK, AKR1C1, ALCAM, ALDH18A1, ALDH1A1, ALDH1A3, ALDH3A1, ALDH3A2, ANXA1, AP1G1, AP2B1, AP3M1,
API5, APLP2, APP, AQP3, ASAH1, ATG13, ATP12A, ATP1A4, ATP2C1, ATP5F1A, ATXN7L3, AZIN1, B2M, B4GALT4, BBS1, BGN, BRD2, C1S, CALCOCO1, CALD1, CANT1, CANX, CAPN2, CAPRIN1, CASC3,
CAVIN1, CCN2, CD164, CD302, CD44, CD46, CD55, CD59, CD99L2, CDC42SE2, CDC50A, CDHR3, CEACAM5, CFH, CLCA2, CLDN1, CLDN12, CLIC4, CLTC, CNST, COG5, COG6, COLEC11, COMP, COPA,
COPB1, COPB2, CORO7-PAM16, CP, CPNE3, CRISP3, CRTAP, CRY2, CSDE1, CSE1L, CSNK1A1, CSNK1D, CTNNA1, CTNNB1, CTNND1, CTSB, CTSS, CXCL10, CYB561, CYBRD1, CYP1B1, DCN, DCTN4, DCTN5, DDR1,
DDX18, DDX23, DDX3X, DDX5, DEF8, DENND2B, DEPP1, DGCR2, DHCR24, DHX38, DHX9, DKK3, DMBT1, DNAI4, DNM1L, DUSP6, DYNC1LI2, ECE1, EEF1A1, EFTUD2, EHD1, EHD2, EHF, EIF2S3, EIF3C,
EIF3L, EIF4A2, EIF4B, EIF4G2, ELAPOR1, ELF3, ELOF1, EMP1, EPAS1, EPS8, ERBB3, ERLN, ESYT1, ETS2, EXOC6, EZR, F11R, F13A1, FAM216B, FBXL3, FGFR1, FKBP5, FLII, FMO5, FMOD,
FN1, FOS, FOSB, FSTL1, FZD6, FZR1, G3BP2, GABRP, GALC, GALNT3, GANAB, GDI2, GFM1, GLG1, GLUL, GNAI3, GNE, GNPDA1, GNS, GPBP1L1, GPD1L, GPNMB, GRN, GSN, GTF2I,
HDLBP, HIF1A, HMG20A, HMGB1, HMGCR, HNRNPDL, HNRNPF, HNRNPH1, HNRNPK, HNRNPU, HOMER2, HSP90AA1, HSP90AB1, HSP90B1, HSPA1A, HSPA8, HSPD1, HSPH1, HYOU1, IARS1, IFT122, IPO4, IPO5, IRF6, IST1,
ITGB1, IVNS1ABP, JAM3, JPT2, KAT7, KIF2B, KPNA6, KRT17, KRT5, KRT6C, LAMP2, LARS1, LASP1, LDHD, LDLR, LGALS8, LIMK2, LMNA, LMOD1, LOXL4, LPL, LPO, LRIG3, LRPPRC, LTF,
LYZ, MACF1, MAEA, MAGT1, MAN2B1, MANEA, MANSC1, MAOA, MAT2A, MCAM, MCFD2, MCL1, MED24, MED29, MFN1, MFN2, MLPH, MMRN2, MMS19, MOV10, MTREX, MUC7, MVP, MYCBP2, MYH11,
MYLK, NAA50, NAMPT, NBR1, NCALD, NCOA4, NDRG1, NDRG2, NECTIN4, NFATC4, NFE2L2, NONO, NQO1, NR4A1, NR4A2, NRDC, NT5C2, NUMB, NUP133, NXF1, OAT, OGDH, OGT, OS9, OXR1,
P4HB, PAPOLA, PARP1, PARP10, PARVA, PBXIP1, PDCD4, PDK4, PDXDC1, PELI1, PER1, PERP, PIK3IP1, PITRM1, PKM, PLEKHS1, PLS1, PLS3, POLDIP3, POLR2A, POLR2B, POTEF, PPP1CB, PPP2R1A, PPP2R5C,
PREPL, PRKAA1, PRKACB, PRKAR1A, PRKCSH, PROM1, PRPF38B, PRSS23, PTTG1IP, PUM1, PXDN, QARS1, RAB10, RAB11A, RAD21, RASAL2, RBM12, RBM14-RBM4, RBM47, RBM8A, RBMX, RETREG3, RGS1, RNF10, RNF40,
RPL9, RPN1, RPRD1B, SCARA5, SCD, SCNN1A, SDCBP, SEC23A, SEC31A, SEC61A1, SELE, SELENOT, SEPTIN2, SEPTIN7, SEPTIN9, SERINC1, SERP1, SFRP2, SH3BGRL2, SHC1, SLC11A2, SLC15A2, SLC2A1, SLC2A3, SLC33A1,
SLC38A2, SLC44A4, SLC51A, SLC5A1, SLITRK6, SMPD4, SMTN, SND1, SOD2, SPARCL1, SPATA18, SREBF1, SRSF2, SS18, SSR3, ST6GAL1, STAT1, STAT3, SUB1, SUPT5H, SURF4, SZRD1, TBC1D23, TBCK, TC2N,
TCF12, TGM2, TKT, TMBIM1, TMBIM6, TMC5, TMED10, TMED2, TMEM123, TMEM167A, TNFAIP3, TNFRSF19, TNFRSF1A, TNFRSF21, TOMM20, TOX4, TRIM29, TXNIP, TXNRD1, UBAP2L, UBC, UBE2D3, USO1, VCL, VCP,
VGLL4, VIM, VPS50, VWA5A, WARS1, WDR48, WDR6, WSB1, WWP2, XPO1, XRCC5, XRCC6, YME1L1, ZNF207
